# formoterol

Organism: Homo sapiens
Source: DrugCentral

Targets (6):
- ADRB1 (adrenoceptor beta 1): pKi 6.5; gpcr
- ADRB2 (adrenoceptor beta 2): agonist; mechanism of action; pKd 8.6; gpcr
- ADRB3 (adrenoceptor beta 3): pEC50 7.6; gpcr
- DRD2 (dopamine receptor D2): pKi 4.89; gpcr
- DRD3 (dopamine receptor D3): pKi 5.79; gpcr
- HSP90AA1 (heat shock protein 90 alpha family class A member 1): pIC50 8.523; cytosolic other
